Relations of Homo sapiens FKBP15 in curated interaction databases, through Pathway Commons

FKBP15 interacts with ACTR3 (BioGRID) [PMID 34079125]; AIPL1 (IntAct/BioGRID) [PMID 27173435]; AMOT (BioGRID) [PMID 34079125]; ANKRD27 (IntAct) [PMID 20923837]; AP2B1 (BioGRID) [PMID 34079125]; AP3B1 (BioGRID) [PMID 35831314]; ARHGEF1 (BioGRID) [PMID 35831314]; ARHGEF2 (BioGRID) [PMID 35831314]; ATG16L1 (BioGRID) [PMID 30196744]; ATP6V0D2 (IntAct/BioGRID) [PMID 28514442, 33961781]; BAG2 (BioGRID) [PMID 33961781]; BCAR1 (BioGRID) [PMID 33001583]; BRD4 (BioGRID) [PMID 32416067]; C1orf87 (IntAct/BioGRID) [PMID 28514442]; CAPZA1 (BioGRID) [PMID 35831314]; CAPZB (BioGRID) [PMID 35271311, 35831314]; CCBE1 (BioGRID) [PMID 33961781]; CDK19 (BioGRID) [PMID 22939629]; CEP43 (IntAct/BioGRID) [PMID 27173435]; CFTR (IntAct) [PMID 36012204]; CHERP (BioGRID) [PMID 35831314]; CLTA (BioGRID) [PMID 34079125]; CLTC (BioGRID) [PMID 35831314]; COMMD10 (IntAct/BioGRID) [PMID 28514442, 33961781]; CST5 (BioGRID) [PMID 33961781].
FKBP15 interacts with CTR9 (IntAct/BioGRID) [PMID 26496610]; CUL4A (BioGRID) [PMID 32235678]; DNAJC13 (BioGRID) [PMID 35271311]; DNM2 (BioGRID) [PMID 35831314]; DOCK7 (BioGRID) [PMID 35831314]; DVL2 (BioGRID) [PMID 34299191]; ESR2 (BioGRID) [PMID 29509190]; EXOC1 (IntAct/BioGRID) [PMID 28514442, 33961781]; FBF1 (IntAct/BioGRID) [PMID 26638075]; FOXC1 (BioGRID) [PMID 34551306]; HDAC6 (BioGRID) [PMID 26643866]; HSPA2 (BioGRID) [PMID 33961781]; HSPA8 (BioGRID) [PMID 33961781]; IFITM1 (BioGRID) [PMID 34709727]; IFITM3 (BioGRID) [PMID 34709727]; ITPRID2 (IntAct/BioGRID) [PMID 26186194, 28514442, 33961781]; LGR4 (BioGRID) [PMID 24639526]; LURAP1 (BioGRID) [PMID 33961781]; MAPK14 (BioGRID) [PMID 36736316]; MCF2L (IntAct) [PMID 31413325]; MCM2 (BioGRID) [PMID 25963833]; MDP1 (BioGRID) [PMID 28675297, 33961781]; MFAP4 (BioGRID) [PMID 33961781]; MIER1 (BioGRID) [PMID 35831314]; MIOS (IntAct/BioGRID) [PMID 27173435].
FKBP15 interacts with NAA40 (BioGRID) [PMID 33916271]; NAP1L1 (BioGRID) [PMID 35831314]; NAP1L4 (BioGRID) [PMID 35831314]; NEDD4 (BioGRID) [PMID 35831314]; NUDT12 (IntAct/BioGRID) [PMID 26186194, 28514442, 33961781]; NUP62 (BioGRID) [PMID 33961781]; NUP62CL (BioGRID) [PMID 33961781]; PDE5A (IntAct/BioGRID) [PMID 27173435]; POC1A (BioGRID) [PMID 33961781]; PPP1CA (IntAct/BioGRID) [PMID 19389623]; PRKN (BioGRID) [PMID 35256949]; PRPF4 (IntAct/BioGRID) [PMID 26496610]; PRPF8 (BioGRID) [PMID 35831314]; RAB7A (BioGRID) [PMID 34432599]; RAB9A (BioGRID) [PMID 34079125]; RHOU (BioGRID) [PMID 26598620]; RPA1 (BioGRID) [PMID 24332808]; RPA2 (BioGRID) [PMID 24332808]; RPA3 (BioGRID) [PMID 24332808]; SART3 (BioGRID) [PMID 35831314]; SERPINB2 (IntAct/BioGRID) [PMID 28514442, 33961781]; SNAP29 (BioGRID) [PMID 26186194, 33961781]; SP1 (BioGRID) [PMID 22266860]; STING1 (BioGRID) [PMID 33961781]; STRN3 (IntAct/BioGRID) [PMID 24255178].
FKBP15 interacts with STX11 (IntAct/BioGRID) [PMID 28514442, 33961781]; TIPARP (BioGRID) [PMID 35439318]; TNIK (IntAct/BioGRID) [PMID 32707033]; TRIM67 (BioGRID) [PMID 36215168]; TTBK2 (BioGRID) [PMID 20376207]; UBC (BioGRID) [PMID 20376207]; VCP (BioGRID) [PMID 23383273]; VIRMA (BioGRID) [PMID 29507755]; VPS26A (IntAct/BioGRID) [PMID 24819384, 26496610]; VPS26B (IntAct/BioGRID) [PMID 26496610]; VPS29 (BioGRID) [PMID 24819384, 35271311]; VPS35 (IntAct/BioGRID) [PMID 20923837, 24980502, 35271311]; WASHC1 (IntAct) [PMID 20923837]; WASHC2A (BioGRID) [PMID 33961781, 35831314]; WASHC2C (IntAct/BioGRID) [PMID 20923837, 22070227, 24819384]; WASHC3 (BioGRID) [PMID 33961781]; WASHC4 (BioGRID) [PMID 20376207, 35831314]; WASHC5 (IntAct/BioGRID) [PMID 20376207, 20923837, 35831314]; WWOX (IntAct/BioGRID) [PMID 28514442, 33961781]; XPO1 (BioGRID) [PMID 26673895]; ZFYVE16 (BioGRID) [PMID 34761192]; ZUP1 (BioGRID) [PMID 29576527]; ZYX (IntAct/BioGRID) [PMID 28514442, 33961781, 34079125].
FKBP15 is in a complex with AP3B1 (CORUM) [PMID 23676666]; ARHGEF1 (CORUM) [PMID 23676666]; ARHGEF2 (CORUM) [PMID 23676666]; CAPZA1 (CORUM) [PMID 23676666]; CAPZB (CORUM) [PMID 23676666]; CLTC (CORUM) [PMID 23676666]; DNM2 (CORUM) [PMID 23676666]; DOCK7 (CORUM) [PMID 23676666]; NEDD4 (CORUM) [PMID 23676666]; PI4K2A (CORUM) [PMID 23676666]; WASHC2A (CORUM) [PMID 23676666]; WASHC4 (CORUM) [PMID 23676666]; WASHC5 (CORUM) [PMID 23676666].